Factor: MBD4 (methyl-CpG binding domain 4, DNA glycosylase) (part 8 of 11)
Species: Homo sapiens
Database: GTRD 20.06
Method: at least one ChIP-seq meta-cluster of the factor in the promoter, -1000 to +100 bp from the transcription start site

Bound genes, continued:
AC100791.3 RETREG2 RNU6-275P VN1R85P ALDH3A1 LRR1 SLC35E4 SNORD115-6 TRIB2 AL357793.2 ENSG00000272282 REC8 CCL3-AS1 ENSG00000225711 TMEM132A LINC00479 NECTIN4 LENEP ENSG00000257289 AC051618.1 CNOT2 ENSG00000262651 BTG1 EYA1 CLIC5
RHOT2 AL023881.1 TMEM39B MIR3159 SETD2 SNAP91 FUT8 ENSG00000225282 RNU6-484P AC092810.3 STX10 WNT5A-AS1 ANKRD24 BCL11B NOP53 RUBCNL MIR1302-3 TAT-AS1 ENSG00000249746 MIR2467 CTPS1 CACFD1 ENSG00000270287 RBBP8 DNTTIP2
PKD2 LINC01837 DCLRE1C ENSG00000270552 IP6K1 FXR2 BFSP2 SCARNA20 SPCS1 AQP5 MLF2 ENSG00000258148 AC021678.2 ENSG00000227638 ENSG00000279239 KIAA0040 ENSG00000229097 ENSG00000275945 UQCC1 MIR5587 LOC101926907 ACOT11 ITGAM TEX19 AC132872.3
CHSY3 RARRES2P6 COX8CP1 MTND1P22 AC093916.1 MTARC1 LINC00538 MCM10 SH3RF1 PDGFA MIR3944 ENSG00000278441 RPS14P1 TNFSF12-TNFSF13 LOC124902477 HK2 ARGFX ZNRF3 CAPRIN2 UBALD2 MTHFR LOC389602 NECAP1 YEATS4 GGH
ENSG00000241879 RHCE ENSG00000230764 NAT8 CIZ1 HPSE BLOC1S1 ENSG00000279584 ENSG00000251508 RPAP1 ACAP1 ENSG00000254944 RNU6-101P OXLD1 RPL23AP48 BBS10 SPATA9 RPS21 ZBTB21 NUDT1 RPL32P29 MIR298 ENSG00000200966 SLC6A5 ARID1A
LRRC1 KLHL26 ENSG00000260519 WDTC1 CASP4 ENSG00000265888 LRRC34 BTBD18 LOC124904522 CES3 CD151 AC069234.2 MISP3 MAP1LC3B2 LINC01354 NUCLEOLIN ENSG00000280201 RNU6-284P RMDN1 ENSG00000270419 AC009107.1 SRD5A1 SNORD63 GABRA1 DPYSL2
ASTN1 HNRNPA1P27 AL663074.1 CD53 RBBP7 ENSG00000272994 LINC03143 DOK3 ZEB1-AS1 LRRTM4 SPHK2 CCR10 AC073176.1 ZNHIT3 ENSG00000257953 C1orf216 ENSG00000270342 CADPS2 JTBP1 RPL32P25 PRPSAP2 SLC36A1 ENSG00000253677 CNTN4 FNTA
CIAO3 ENSG00000278964 AL391262.1 AL139288.1 OR7A5 THADA RAB30 LINC02941 MIR205HG MIR3168 EPCIP LBP ENSG00000231884 ENSG00000261080 AC084082.1 AL358933.1 ZNF226 ZNF747-DT LINC00486 DDX18 ENSG00000238251 AC004083.1 UCK2 ADAP1 AHCYL1
MIR4492 PTP4A3 RBBP4P2 TCL1A GSDMC RERG RNA5SP462 GPR180 ZNF480 ENSG00000226779 CCDC198 ENSG00000255234 COL25A1-DT A1CF SCRN2 ENSG00000269954 NMNAT2 AC105390.1 ZRSR2 ENSG00000258493 ENSG00000236021 PP12613 IQANK1 PDLIM1P3 DMRT3
AC078777.1 ENSG00000271192 PEG10 TFEC NFX1 FARP2 CUL4B MIR520B PRR19 SLC25A34 MTCYBP37 LINC03015 MAP3K2 EXOC2 YTHDF2 PRUNE2 LOC124900212 RPL23P11 P3H3 ENSG00000236963 KAT7 AC103808.3 AC009318.4 AP006621.1 CCDC144CP
ARL14EP-DT ZNF48 RNU7-116P MIR3945 PRKCZ-DT LRRC7-AS1 DEFB116 ENSG00000237525 MIR4782 RAX2 AC104063.1 SAMD8 HMGN3 F13B RASGRP3 MMP20 EPS8L1 MAZ NXN CCT8 MIR8060 EFCAB3 ENSG00000277916 ENSG00000280117 ENSG00000237126
ENSG00000251151 MIR6811 ENSG00000266149 ENSG00000260274 GPRIN3 ENSG00000268869 AC016556.1 TTC33 VPS13B ENSG00000260285 USP3 LINC02181 RN7SKP141 WDR53 GABBR1 WNK3 SNHG16 ENSG00000224987 BBC3 ENSG00000224786 ENSG00000255336 LINC00309 TRBJ2-2P CPEB2-DT SETP11
KIF5B EPHX4 ENSG00000228161 ENSG00000260766 CFAP298-TCP10L TM4SF19 CEACAM22P NDUFB4P2 SOX10 HUS1 PUS10 AC026202.2 SAMM50 TUB-AS1 LPAR4 HCG15 APH1A SURF4 ASB15-AS1 AC004771.4 MTFR1L AL035541.1 TPM1 AL159169.3 MIR7976
NSD2 KCNA6 MIR6823 ST6GAL1 LINC02054 C7orf78 USP34 SNORA71E LINC02652 RPS15AP26 DAP3 AC007663.4 TMEM64 CCDC7 EXTL2 LOC100130268 DECR2 CLEC2D AL358779.1 SERPINB5 STIMATE-MUSTN1 DLST ANKRD1 DUSP8 EXOC3
ENSG00000237786 ENSG00000254552 ENSG00000234177 SNX2P1 KCNJ2-AS1 ADD3 RLN1 ENSG00000234062 RNF7 C22orf46P ENSG00000272617 AL355075.4 FASTKD1 AC130456.5 PCDHB17P ENSG00000254274 ENSG00000258704 SYNE1-AS1 C19orf38 AC092849.2 RSPRY1 LINC02535 FHDC1 LOC644169 RXFP3
ENSG00000234388 ABCA11P ZNF574 AL121757.3 AL158817.1 OR4F15 ZNF710 LRRC9 RPS23P3 CHCHD2 RN7SL72P USP54 COL1A1 AL603839.2 PNLIPRP1 ENSG00000251342 CCDC148 NXPE1 ERH FBXO40 LOC105374780 CORO7-PAM16 RC3H1-DT TACC2 RPS29P32
SPART ENSG00000278708 HEY2 LOC124902280 ABCD3 DENND1B ENSG00000217404 TRIM26 CCT2 AIRIM SSBP2 FBXL7 ZBTB46 ENSG00000268080 GHET1 LINC00301 ENSG00000231060 HIGD1A LINC00607 LRRC51 MRPL15 CAPN10-DT ENSG00000283241 CH25H LINC00620
KBTBD8 TTC7B LINC01431 EXOC5P1 BEX2 DCTN4 TBX6 RPS3AP3 ACBD4 CACNA2D1 OAS3 OR2A5 SUCLA2 SAMD5 MRPL52 ITGB8 ZNF2 ROBO2P1 RPS16P2 RPLP0P2 AC015871.4 ENSG00000205754 AL583803.1 ZFHX3 ENSG00000276141
CHRNA4 IPO7 ENSG00000227905 MIR1302-8 ENSG00000225811 WDR5B-DT GLUL ABHD13 SYSRN LITAF UFL1 RELA KAT5 MRM3 RASSF6 TRHDE ENSG00000254455 NHLRC1 RNU6-273P MIR4476 LOC124900516 COLGALT2 ENSG00000254103 MARK3 ENSG00000235819
VDR RDH13 RNU6-312P AC096992.2 SEPTIN7P12 OR10B1P RAI14 MIR6775 ELOVL6 CYP2U1-AS1 AC113615.1 RNU6-778P PELP1-DT MTAP ST6GALNAC2 RBMY2KP SIGLEC11 ENSG00000251778 C8orf90 AC009950.1 ACADM HIST1H3C C1orf35 TGFBR3L WASF1
RIPK4 DSCAML1 AP005273.1 LOC112268173 ENSG00000248687 LINC01159 ENSG00000234425 LINC02487 NAA20 TTLL13 ENSG00000231739 LOC392180 AC004908.2 RPS6KA2 ZNF391 GSTA2 MIEN1 AC007038.2 LOC100419046 LINC01748 OR51F2 CCDC85B ZFAND3-DT ENSG00000242735 KRT12
FAAP20 ENSG00000199927 TAFA2 ENSG00000228459 FOXA1 PARVG GALNT14 RBIS TMEM106C ENSG00000248350 WDR7 NFKB2 RPP25L ENSG00000258230 LOC101928819 ENSG00000226330 LOC105371899 TSFM ENSG00000218180 ENSG00000257465 ENSG00000230438 TWF2 ENSG00000248767 OR5BE1P HOXB9
KLF15 PIWIL3 ZNF473CR ENSG00000235861 SLC5A11 AF015720.1 AC217774.2 ACAP3 ADRM1 VGF ZNF22 COX6B1P6 ATP7A TULP3 DYNC2LI1 RN7SKP145 AASDH ENSG00000253455 ITGA6 AC004471.2 KCNIP3 ENSG00000237025 AC026782.2 OR6C6 IMP4
ABTB3 SNX30 ENSG00000184012 ROCK2 ENSG00000278404 ORC1 ZNF852 ARMCX4 RNU6-780P ARAP2-AS1 MAP2K3 HYLS1 ENSG00000226810 AC005332.4 RHBDD2 AC091133.1 RNU6-1306P ZNF324 EXO5 ENSG00000237352 ZSCAN32 PCDH18 PRPF38A ENSG00000226022 PPP5D1P
DDX43 TIPE1 HNRNPA1P42 ENSG00000236857 UBE2D4 ADGRD1 ENSG00000272459 AP001107.4 RNY4P36 YKT6 MIR4693 RNU6-882P EFCAB5 ENSG00000256804 SP9 C2CD4C RASSF9 ENSG00000253374 ENSG00000271536 NAA25 ENSG00000254225 KTN1 PHKG1 BACE1 RPS6KA3
HTR7 ELOVL3 AC090970.2 ENSG00000239569 STUB1-DT RANBP2 RARS2 DRC7 OLR1 H3C10 TGDS ZNF337-AS1 ENSG00000279641 ALOX12P2 U2AF2 HHATL ZFP28 VCPIP1 SGF29 MIR4650-2 AC011287.1 AC008972.1 MYOG ENSG00000256852 ENSG00000279380
MIR5689HG LINC02352 EML2 AP001208.1 SFXN4 ENSG00000249950 NCAPG2 UGDH-AS1 RETSAT HMGN2 STT3A AL133445.2 MCMDC2 RNU1-134P WNT4 TMED5 MIR34AHG RPS19BP1 OR2AI1P SOX9-AS1 UGT2B15 MAFB ZNF546 ZNF45 RPL27AP8
SLC9A6 TEF MIR99B AC009127.1 HMGA2 MED6 SLC5A7 ENSG00000237265 FLJ33534 TXNRD3 AL590648.2 LINC00173 LOC124900410 SFMBT2 FSBP TRBV6-3 CXXC5-AS1 RPL30P13 DAB2IP BBIP1 SAMD9 CYSLTR1 ENSG00000283052 TAGLN2 LSM11
AC074031.1 HTR3D MTCO3P43 CTSV AP001599.1 AC123023.1 NFATC1 ZP4 H2AC8 MIR212 ZNF223 KRT18P16 HPS5 MIR9-1 ENSG00000275163 H1-4 RN7SL67P AC104984.5 ACTR6 SNORA51 LINC01427 AL358613.2 RPL17P13 UFD1-AS1 ENSG00000242741
ENSG00000279681 AC023442.3 LOC124900348 ENSG00000235518 GPRIN1 NKX2-2 CEP112 SAMD11P1 MDM4 ACSM3 RNA5SP239 ENSG00000255285 SMARCE1P2 CTBP2 SERINC3 LINC02363 CYMP RPL13AP12 NRIP1 PAX6 SIX6 AC138207.4 METTL15 LINC01426 HIST2H2AA4
ENSG00000214559 THOC1 EFHC1 PDZRN3-AS1 AC022784.3 TAPT1-AS1 FAM120A AL391645.1 KLF10 ZNF232 ANXA13 ENSG00000271918 TMEM115 CILP AC090409.2 GSTO1 TMTC4 ENSG00000251583 AP003385.3 ENSG00000274547 IKZF5 ENSG00000258941 TRGV4 DST AP002840.2
PRR11 PPP2R3C MDGA2 MIR320A METTL8 MTMR12 CSNK1G1 ANKRD17-DT TNFAIP3 ENSG00000253237 ALDH1L1 ARMC6 LAIR1 SEC63 ENSG00000226976 MIR4537 ENSG00000226419 TMEM268 RN7SL752P ZMYND15 CYLD-AS1 FIGNL2-DT ZNF544 ENSG00000268892 QSOX1
ADCY5 NDNF BDH2 EPPK1 AC009509.2 LINC01460 FAM194C RN7SL414P SFSWAP AC018552.3 PCOLCE2 HFE ENSG00000228917 ENSG00000215440 ENSG00000272734 TBC1D26 ENSG00000279889 CLDN24 ATXN7L3-AS1 ENSG00000253125 CDH3 HNRNPA1L2 ENSG00000206228 GOT2P7 KAT2A
ENSG00000232725 BOC HTR7P1 RNU6-1196P RPL21P12 AC106028.4 OR7E99P ENSG00000279742 PRUNE1 RBM23 IGLV1-51 LINC02936 ENSG00000258626 BLM ENSG00000250061 AATF RN7SL863P SMIM29-AS1 MIR545 ANGPT2 ENSG00000266270 ZNF236 ENSG00000264138 ENSG00000260877 SRSF5
FTCDNL1 WDR70 RRP7A ME2 TGM5 ABCA3 ENSG00000255329 CD74 SHPK CASC11 LOC124904382 FETUB ENSG00000270421 ENSG00000249768 USH1C FOXP4-AS1 MIR34B ACVRL1 LOC124900260 MAP2 ZNF70 C1orf146 PLOD3 RSPO2 PPP1R42
CKAP5 TUBB8 VPS72 ENSG00000242561 ZNF69 ENSG00000261045 SNAPC5 ATXN2 MIR455 C11orf71 MROH1 LAMP2 COPZ1 SNAPC3 ATL3 ENSG00000273184 RNU2-14P ENSG00000237555 KMT2B C11orf91 AC079163.1 DDX11-AS1 LIFR-AS1 SOX11 GRIK5
AL034550.1 ENSG00000227758 LIF PPARGC1B CEP78 DLGAP4 ENSG00000266899 PCDHB6 FBXL12 TBL3 RBX1 CAMSAP2 COPS9 BCAR3 DGKE ZNF665 PWWP2B TVP23C PTGS2 ENSG00000278041 NFE2L1-DT PRRT3-AS1 SFRP4 TXNL1 SLC35D4
CYGB ZNF849P OSBPL9P1 ENSG00000233246 SNORD41 SNHG10 CD8A AL031779.1 ENSG00000267268 FAM222B COL6A2 LOC124907890 TBILA ENSG00000228958 AC006947.1 MIR4727 MAP3K14 FHIP1A KHDC1-AS1 AC078852.2 INPP5A MEN1 ENSG00000256343 ENSG00000258571 ENSG00000224916
COX7A1 MCPH1-DT CDKN2B-AS1 SFT2D1 ARL6IP6 ZC3H12A GPAA1 DDTP1 AC009754.1 RPS18P3 PRR15L LOC100652758 AP003354.1 SRPX2 OR6C76 AC009878.1 ENSG00000236861 CCT7P2 H2AZ2-DT DHRS2 ZAP70 ENSG00000249967 HAFML ENSG00000259370 AC113133.1
PRSS2 ENSG00000225672 NAT1 TRIM40 ENSG00000232412 ZXDC OSBPL7 IGKV2D-30 SPATA2 CACNG2 OXT TNFSF4 PACSIN1 VWA8 SLC25A4 AL008718.2 MYL5 LOC100132834 LINC02418 DUSP16 KATNBL1P5 PLA2G4A GUSBP2 AC127024.4 MAP3K1
DYNC1I1 ALPK2-AS1 ENSG00000219375 ATP12A GLMP ENSG00000219163 CAPN14 LINC01234 LGI2 TGFB2 ENSG00000259288 CDC42EP2 AC084398.2 ENSG00000238132 H2BC7 PCDHGA11 LOC101927769 ENSG00000261072 AL021707.1 ENSG00000267336 NECTIN3 LOC100420790 ENSG00000239527 FGFBP3 ADAM5
TUBA8 ZSCAN5A PMS2P3 POLM LONP1 KXD1 AL133279.3 LOC101928937 RPL21P49 LPGAT1 BCL7C IPO8 LRFN3 SCARA3 IRF2-DT ATRX RNU6-821P INTS14 RNA5SP265 NDUFA8 PCDHGA12 AC127521.1 ENSG00000166272 AP003354.2 HPS1
ENSG00000280098 COG6 YJU2 BCL6 ENSG00000219619 FAM13B ENSG00000228141 SGSM2 RNU6-296P PIKFYVE PGPEP1 AL161785.2 EXTL3 ENSG00000258658 OAF SHLD3 CLDND1 FBXO16 TTC28-AS1 SLPI AC000041.2 DNAJC30 PPP4R2P5 USF2 LINC00426
RNA5SP98 LGI3 XTBD1 TALDO1 OTUD6B AC092574.1 LOC105376412 AC068389.1 AAMDC PHC3 DAOA ZNF225-AS1 ENSG00000283208 AC073657.1 IGBP1 TRGVB LINC00216 UPK1A AC009237.15 RABAC1 ABCC11 CGB1 STMN2 ENSG00000214009 AP001922.3
EOLA1 AC104365.3 PCNT CPE ENSG00000255057 ZNF791 ENSG00000263862 GPA33 DANT2 TOB1 NAV2 CNOT3 ZC3H11A RAB19 MYO1E AC013452.2 LRRC41 ENSG00000272443 ENSG00000226968 AC092916.1 WBP2NL RNU6-1272P ENSG00000111780 HLA-A RFNG
AL121988.1 ENSG00000253817 CCDC124 STARD3 IL11RA AL132796.1 AC078842.2 HRH3 FBXL16 NSFL1C ENSG00000260479 UNKL-AS1 ENSG00000171483 ENSG00000226900 TBR1 BDH1 WNK4 LINC02851 PDXDC2P-NPIPB14P ENSG00000267408 PBX2 INHBB AL592071.1 ZFAND6 CEP41
ENSG00000236617 ENSG00000275948 ENSG00000277542 CRIPT LOC107985792 MYO5A NEDD8 ENSG00000236535 RAB3B MYO1G ENSG00000167774 GPR78 ENSG00000259763 ZFAND3 ZSCAN16 SNTB1 AF111167.1 SAP30L PTCSC3 ENSG00000265401 AL135905.1 DOCK4-AS1 DUX4L27 ENSG00000280571 ADAMTSL4
LINC02257 SLC6A3 PIPOX PHIP RPLP0P12 RN7SL30P ENSG00000248740 SRRM3 ENSG00000253454 AC006157.1 CPQ CTR9 KBTBD11-AS1 HEBP2 TRAV6 MIR1193 FBLN7 MFN2 SFMBT1 DLL3 AC104151.1 AC010973.1 AC104233.1 PKD1 ITGB1BP1
NBAS WDR4 OR7E108P ENSG00000278388 GNPAT CDC45 LINC01376 LSM12 ZNF141 RMDN3 U8 WDR11-DT AL121885.1 CIB3 SNORA1B TRIM68 OR1F2P TRBV4-2 CNGA3 ENSG00000280684 AC145207.1 TMOD1 ENSG00000179082 GNPNAT1 FAM114A1
PKD1L2 AC134349.1 CSTP1 RN7SL568P ISOC1 UBE2H ENSG00000214089 MINCR MDFIC2 RGS11 ENSG00000258048 ENSG00000267740 ENSG00000277469 TXN2 AC027097.2 LSG1 ENSG00000279146 AL844908.2 TPRXL SOAT1 COPB2 RN7SL395P ELAVL4 ENSG00000240246 MYH14
ENSG00000265356 RAB30-DT TIMM10 LINC01139 GDI2P2 COX6CP15 RN7SL447P NOP10 PRXL2C GIPR CCDC102A ENSG00000260680 AP001652.1 GCHFR SAP30BP-AS1 PACSIN2 ENSG00000249047 MTND5P16 AC113167.1 INTS1 MIR4642 CDRT8 TMEM221 RBMX RNU2-59P
MYO1C ENSG00000218996 APBB3 TSKU ADGRG5 ENSG00000212743 RPL7P50 PDZD9 ENSG00000259637 RN7SL1 RN7SL346P TTF1 LOC124904585 LAP3 SLC9B1 XKR7 EIF1P4 RNU4-67P ASPSCR1 SLC25A24 CASK SEMA6C ENSG00000228420 AL592146.1 CSF3
ZNF600 EOLA2 RNU6-740P ENSG00000214301 ENSG00000276520 GUK1 ZSCAN5A-AS1 GSK3A ENSG00000224460 KRTAP13-3 KRTAP19-8 SAMD10 ENSG00000248444 LIMS2 RAB17-DT TOR1B LOC102724551 RTL8B GDAP1 LINC02356 TAOK3 TMED1 RPL6P13 LINC02889 PDE5A
GMPR2 SLC25A46 BEX3 MAU2 RNF103 HAPLN2 H2AC13 CENPC MOV10L1 CARS1 AL109614.1 MBD3 KRTAP4-3 ENSG00000226427 AC006116.9 URM1 ENSG00000253940 ENSG00000280402 LINC02891 LENG8-AS1 MIR153-1 REG1A FRS2 ENSG00000234282 ELFN2
TLN1 AC025918.1 RPL11P4 AC015909.4 ENSG00000231764 CCP110 SRP68P2 ENSG00000255001 TRAK2 LHFPL1 MED4-AS1 SLX9 AC026691.1 VN1R65P SLC25A36 RPS27AP1 RAB3IP-DT NFYB ENSG00000270919 IFNG-AS1 ENSG00000255292 WNT7B LINC00487 MIR4272 KCNJ8
LINC01876 NRIP3 ENSG00000232505 POTEF FREM1 ENSG00000273155 WDR54 AL160408.4 DYNC2I2 ENSG00000283179 RNF113B SLC7A5 AC063943.1 YWHAB NLRP1 CIMIP1 EGFLAM-AS2 AC018809.1 MSANTD1 CD72 MTCO1P40 ENSG00000272931 ENSG00000255267 AC087501.4 OR7E47P
LINC01537 RGL2 RNU6-398P PDE4A ENSG00000280016 SPATA33 GRIN2D ENSG00000270409 DOCK1 CLEC17A GDPD5 YPEL1 GFOD2 AC026124.2 NT5C3B AC134312.6 ENSG00000255921 PARP12 NHS ENSG00000231550 ENSG00000213608 UBE2N ENSG00000282834 CENPH AC076968.1
TEX14 SKOR1-AS1 MIR4276 CUTC AC079075.1 NOP16 EEF2K MTREX PCP4 PPP1R15B PXN-AS1 UBA3 TMSB15A IGHVII-28-1 AWAT1 ENSG00000280311 AL591222.1 BLOC1S6 RNU6-1299P CD82-AS1 RNVU1-22 HEPN1 NPR2 HIGD2A ENSG00000248334
AC105020.1 OR1N2 GIGYF1 PORCN-DT ENSG00000259235 HNF1A-AS1 LCNL1 ENSG00000255364 FZD4-DT TZMP1 PLA2G2D NDP KRABD2 AL589765.7 MIR4427 LRRC59 ENSG00000214189 MRPL55 RBBP8-AS1 MED4 LINC02763 AC069542.2 COL15A1 MTUS2-AS2 ENSG00000261313
AC004466.2 SDAD1P3 ASPM LINC01322 BCRP8 ENSG00000254854 ENSG00000278992 ME1 MIR802 ENSG00000249601 AC090617.2 PRR5L ENSG00000234259 GZF1 CCNB2P1 HUWE1 FBXL4 ENSG00000277859 EOGT ENSG00000282682 ZSCAN20 FAM110C ENSG00000258225 PLXDC1 ENSG00000280231
ENSG00000233229 ENSG00000277737 LOC105369165 TBC1D3P1-DHX40P1 FILIP1 C6orf118 ENSG00000225906 IGHMBP2 DMP1 GCC1 AP001880.2 ITPK1 MIR6753 DCP1B CCT6P3 RNVU1-2 TMIGD2 TRAV21 TEAD2 AC078789.1 AC107463.1 PLD5 NKAPL LOC124904756 FNDC1-AS1
GPR137B ENSG00000220505 CASC8 ENSG00000273047 C9orf43 RAB43 LOC105372424 SSPN-AS1 RPL13P5 AMPD1 ITGA9 ENSG00000259707 LINC01204 CASP5 AL121845.4 AC018926.2 CIMIP2A OTOGL PTCD3 SLC51A AC142472.1 CAPN3 WASHC2FP MIR518C ENSG00000227302
CREG1 ZNF202 ENSG00000233974 TAFA1 LAMC1-AS1 RPL7AP60 ENSG00000280233 LOC124900375 FLYWCH1-AS1 PEDS1 MIR4300HG KIAA0232 RPL9P2 ATP6V1G1P5 MCM4 RNF166 ENSG00000249985 AC092119.2 TTC36-AS1 AL158832.1 IRAK2 AP002008.1 USP16 ENSG00000254091 LARP6
ENSG00000280160 IGHVIII-13-1 RNU4-83P NFIA SHOX2 MBTPS2 SEL1L FAM135B MIR3942 TMPPE RNF13 ENSG00000224556 RAD51AP1 GUCY1B2 DHDDS METAP1D MROH6 AC068831.6 CD36 COL19A1 AL590714.1 COMMD7 ENSG00000257155 RP9 MIR6515
SMCR8 RNU2-35P MKX AC135279.4 PIP4K2A AC006441.4 MINDY2 MTMR8 AC245884.1 APC MPZ LINC01781 LINC01780 ENSG00000270427 SRP19 SARAF SNORD13 DNAJC2 ENSG00000215380 AC079336.1 MIR186 HSPA1L TRBV14 KRTAP10-10 AC007881.2
ENSG00000254949 PSD3-AS1 INTS6P1 RPS10P8 AL132857.1 CRHR2 MIR3688-2 ASCC1 ENSG00000271741 AC018558.3 AC008652.1 DIP2B ENSG00000280817 BTBD10 SH2B2 MIR1179 BCRP2 ENSG00000227440 KCNB2 DLG1-AS1 ENSG00000279469 ENSG00000233040 SRRM4 RNA5SP477 IREB2
SDC2 BAHD1 MIR219A1 TMEM168 AC018553.2 ENSG00000235513 ENSG00000255400 RPL10A SCRT1 DDX52 MCTS1 NT5DC3 AC121757.1 SLC6A19 KPNA2 RSPH4A RNU6-909P FSTL3 SNHG33 UQCC3 MRPL57 MCM3AP-AS1 SMARCAL1 HMGB3P21 RNASEH1
ENSG00000254328 FAM216A TPM2 AC092159.3 TFF1 ENSG00000234087 ENSG00000273249 RNY3P15 TCAF2 TCEAL2 AC006581.1 ENSG00000223599 ENSG00000229751 LOC105371279 LINC01684 DNAH9 ENSG00000267484 NOX4 ENSG00000233543 KHSRP ENSG00000230607 ENSG00000258568 LINC03008 MSMO1 TRIM29
IRF1 PLN AC104785.1 BTN2A2 RN7SKP109 ENSG00000250612 ENSG00000268061 ENSG00000283528 ENSG00000254536 MRAS ENSG00000237609 GGN NKX6-1 AL360182.2 ZSCAN5B PDE4C OR5BC1P CASTOR2 CCN2 SNX10-AS1 MIR5194 PYGM ENSG00000248092 ENSG00000272250 ENSG00000271267
TMPRSS9 ZNF764 ENSG00000259349 PEX19 FAAH2 COL8A1 MIR3684 MEF2C-AS1 AL160408.2 GACAT2 RPL11 CFL2 PSMD12 AL049648.1 AC108482.1 EPCIP-AS1 LRP3 RPL37 ZNF692 MTPAP ENSG00000236888 TPTE2-AS1 LINC02303 ADCY7 ENSG00000238221
ENSG00000258325 ZNF837 CEP162 RN7SKP101 C6orf141 CCDC138 FAM167B RN7SL308P IL1B AC124276.1 GART ENSG00000253319 TMEM200B PPT1 C8orf34-AS1 SLC26A8 HSPE1 GNG3 SLC46A3 CRTAC1 WDR12 NKX2-4 ENSG00000242366 CLVS1 ENSG00000227604
SEMA3F ENSG00000257564 DNER AC018521.2 ZNF485 OR5B19P ENSG00000231881 FMO2 GALNT18 TOX-DT TSPAN9 LACC1 TOP2B LINC00886 SH3GL1P1 ENSG00000258952 ENSG00000254801 LINC02241 KRT8 ENSG00000237517 AC009996.1 SLC17A7 ISY1-RAB43 HOMER3 MADD-AS1
ALDH1A3-AS1 ENSG00000213089 PDK2 ZSCAN30 TRAJ57 HOOK2 AC005828.5 PPP4C RNU6-826P RASA1 AC009118.3 NUP62CL ENSG00000224728 ARFGAP1 AUTS2 TET2 ALAD DEFB110 NTN1 TMCO5A SNORD49A RHOD GALNT2 UBE2V2 AC007556.1
LINC01243 AL158207.2 ENSG00000278896 LAG3 AC025262.1 GRB2 ENSG00000280186 ENSG00000271949 ENSG00000171570 STATH HOXB13 RN7SL473P AC245052.1 NUTF2P6 LINC01520 AP000892.3 RPL18AP12 ENSG00000256540 THBS1 LOC105372988 PPP2R3B AC104653.2 AC017048.3 ENSG00000253264 ENSG00000234535
EPB41L5 RN7SL326P BNIP2 ENSG00000239539 MTCO2P25 QRFPR EDRF1-AS1 MDH2 HMOX2 BRD9P1 HNRNPC ZNF655 ENSG00000275386 FSTL4 AP003476.1 ENSG00000279774 SHKBP1 ENSG00000241767 RNA5SP199 SLC25A40 PRECSIT TRIM61 KIF18B ENSG00000212397 TMEM198
ENSG00000279024 LINC02189 TFPT GNL1 C18orf32 MTND1P5 ENSG00000259577 SNORD19C ZNF385A GET1 AACS BBS7-DT SDHAF3 KCNAB2 LHFPL2 ANO1 NAA10 ENSG00000230165 HCG25 TBC1D30 Z97989.1 UPF3A RNU7-159P DRC9 ENSG00000235665
ALS2CL TMEM134 PTGDS OPLAH RN7SKP142 ENSG00000250938 CTU2 DROSHA AC099811.1 ENSG00000237092 CCDC142 ENSG00000260944 ENSG00000249316 GCSH PRPF8 OSR2 LOC100421330 CATIP WNT1 PRRG1 TSSC4 ACTL10 ENSG00000230310 ENSG00000259068 PSMC1P2
BTBD16 ANP32A ENSG00000269590 IL10 RSRC1 HIGD1B UBXN7 PCDHGA3 ENSG00000283147 ENSG00000227175 OR4V1P AC025031.4 ENSG00000256262 TUBAP2 CTSZ ADGRF1 ZNF557 ING1 ZNF430 ENSG00000256196 GATA2 SPOPL ENSG00000280151 ENSG00000259231 HSD17B2
CNTN2 LINC01895 LINC02764 ENSG00000250256 LINC02633 CHCHD2P1 AL139142.1 CIDECP1 MSANTD2-AS1 ENSG00000235159 RNF103-CHMP3 AC068700.1 AC114803.1 RNU6-250P AP001062.1 POGLUT1 GRHL3 ENSG00000248752 ANKRD20A11P MTX1 QPRT STX16-NPEPL1 TAS2R31 USP43 AC091057.4
MPHOSPH9 RNU7-18P RRM2 WDR59 ENSG00000255000 RNA5SP531 TIMELESS RNA5SP490 ZFAND5 AFAP1L2 ZNF474 NCOA4 AJ009632.2 ENSG00000228948 SGSH FO704657.1 ENSG00000270200 AC006547.2 DAPK2 C1orf210 AC079684.1 MIR4729 FOXH1 ENSG00000272679 TMEM181
TRCG1P ENSG00000233860 CD320 ENSG00000228274 NPY1R C20orf204 LRCH1 RALBP1P1 ENSG00000280130 PRMT2IP TMEM222 AC004706.1 IL4 CRIP3 XPOTP1 RN7SKP218 ZNF585A MIR5089 LINC02626 BST1 ENSG00000168630 LOC124900293 MEIS1-AS2 NMI SLC25A10
IFT25 LINC01124 DNAJB12 KIR3DX1 ENSG00000262067 NEDD1 ENSG00000236695 ENSG00000279476 PCSK7 ENSG00000215034 AC107882.1 RN7SL100P TNPO1 PDIA6 LSM2 AC097461.1 AC008703.1 GMEB2 TIGD1 SLC67A1 MRPS31P5 SNED1 LOC124900256 SBF2 ALG3
AC097478.3 DNAI3 ENSG00000261215 PSPHP1 SERPINB9 GPR82 MIR4648 HSPA4 AGRN MT-RNR1 PRR3 GASK1B-AS1 AC015911.5 ENSG00000255641 NT5C LARS2 SCG2 RNU4-41P H2BC14 RNU6-147P IFITM4P AL139317.3 ENSG00000267194 PALS1 MC4R
ENSG00000267416 ENSG00000279757 TPD52L1 AC093484.2 ENSG00000241385 CTNNBIP1-AS1 ENSG00000157306 AC007601.2 ZNF619 RP9P ITGAE H2AC21 SRRM5 TRAV40 EFCAB8 SCGB2A2 LHFPL5 AC244100.2 ENSG00000256377 LOC105370473 PLXNB2 AC017067.1 TFIP11 ANKRD27 POC1B-GALNT4
RNU6-586P RPL9P16 DEF8 ATM GRIN2C ENSG00000241907 ENSG00000249838 POLR1C AC068389.2 AC090572.3 SYMPK PATJ ENSG00000277496 MAMLD1 RASEF SCIRT ZNF671 AC011773.1 RNASET2 AL135902.2 LOC124902542 AC091917.3 SDCCAG8 NR5A1 ENSG00000243995
PRKAA2 KCND3-IT1 CLDN14 LOC100129434 ENSG00000234703 PRTG DEXI THSD7A ECEL1 ENSG00000242163 VSIR ENSG00000276620 AC104521.1 FBXW11 ENSG00000259441 ENSG00000242531 ENSG00000231468 FCN1 ENSG00000235811 ENSG00000225770 ENSG00000230551 VIM2P NGLY1 NUDT8 PARAIL
AC123786.1 RNU6-927P MON1A JRK CFAP99 GAREM2 TM9SF4 PIK3R3 SNORA58B ENSG00000159247 ENSG00000234193 ENSG00000260641 AP000692.2 SGO1 LOC100418768 RNU2-3P RNU6-230P ENSG00000273784 HHIPL1 AC108449.1 DNPH1 ZNF845 ARFGAP3 KDM5D SMTN
LDHBP3 BICDL2 LOC100419503 ENSG00000259409 FATE1 CATSPER2P1 ENSG00000279523 PAFAH1B2 GTF2IRD1 LOC100419073 ENSG00000262681 SIGLEC15 PRCP ENSG00000196295 AL161457.1 FAM117A RPP21 ENSG00000279356 UBE2E1 ENSG00000276940 DMWD M1AP PPP1R11 MANEA AL031775.1
ENSG00000267716 ENSG00000230157 CNNM1 ENSG00000258859 SEPSECS ENSG00000223688 AC092966.1 AC120498.8 AL035250.2 MLLT11 TAF13 ZNF222 VWCE ENSG00000213264 CTC1 AC100768.1 MANEA-DT PRODH2 FBP1 PARK7 IRAG2 NALCN IGLV3-19 FLCN AC132872.2
ENSG00000273154 DOT1L-AS1 ENSG00000240869 LOC101928188 TMEM98 ACP2 FZD7 CPA4 ENSG00000232599 ENO4 CIRBP ADCY1 ERP29 PRR5-ARHGAP8 ERLEC1 KYAT3 MIR4252 KRR1 NCF4 MIR7853 NR2C2 FKBP8 AC124069.1 U91324.1 CSGALNACT1
NAP1L3 ENSG00000236208 PCDHGA6 UNC5D LRRC30 ENSG00000264545 BLNK ENSG00000273512 TAF10 CLEC12A RN7SL736P INSYN2A TUBB8B MIR4453HG AC103809.1 FHL3 LINC00879 RNU6-550P TIMP4 RBMS3-AS2 CERKL RPL26L1 ENSG00000255159 Z83851.2 SLC27A6
TMEM208 EIF5 ENSG00000213704 ENSG00000237854 ENSG00000229970 JMJD6 YIPF2 IFFO2 TRIB1 ENSG00000279918 CYP4F11 AC243547.2 AC092067.1 ENSG00000232162 ICAM1 GNA15 LYRM1 MCHR2 PRKCH-AS2 AC137834.2 GOLT1A MIR6080 ENSG00000204011 ENSG00000242960 POLR3GL
TNFRSF10D MS4A6A HSPA9 RPL30P9 MIR378D2HG ENSG00000259132 SPAG17 KCNQ1 RPL36AP46 ENSG00000254610 ENSG00000236677 RPS26P12 HLTF ENSG00000237831 ENSG00000271707 LINC01664 RNA5SP481 DNAAF9 DEFB109D RPS18P5 MYSM1 ZNF586 ZNF703 AC108751.4 MIR3914-1
RPS11 MARCHF10-AS1 AL161891.1 AC009495.2 ENSG00000262539 AL359317.1 RGS9BP CADM1-AS1 FXYD2 ENSG00000234233 LIMK2 STX7 VSIG10 HOXC-AS1 ARPP21-AS1 AC138123.1 PRIM1 AC017104.1 TLCD5 RN7SL784P TOP3A AP001893.3 GBX2 LENG8 AC026124.1
APOBR ENSG00000249237 SNORD116-6 AL080313.1 FOXJ3 ENSG00000258304 LOC613206 COL13A1 LOC107985126 SLCO4A1-AS1 STARD10 MTND4P1 ZNF182 GRK1 SLC39A6 VTI1B IGLV7-43 FPGS ELANE SNORA26 PRR11P1 AC020908.1 ENSG00000223715 TRAJ50 FCHO2
APCDD1 TOLLIP RNA5SP160 ENSG00000260430 RNU6-625P RPL35A ENSG00000279530 AC000123.1 ENSG00000267764 NICOL1 NDUFB3 ECD GPRC5D-AS1 LOC124901526 ENSG00000188185 USP7 AC019197.1 LOC643381 RN7SKP40 S100A15A BTN3A2 AC108449.2 ENSG00000216324 LOC101927377 NR0B2
LINC03106 AC090679.2 BPTF GCNT2 KMT5B FOLR1 SORBS2-AS1 AC005920.3 STRADB TAS2R15P RPL7P25 ENSG00000257847 PCCA ENSG00000230671 ENSG00000271714 ENSG00000250166 ENSG00000254779 GCH1 CDRT4 MIR6503 SOD1 BTN2A3P CIR1P3 KIF27P1 MPPE1
ENSG00000250603 RNU6-406P PDE8A FOXI3 ANKRD36BP2 LOC124900271 ENSG00000226933 VCAM1 PAXBP1 POU6F2 CHMP2B TRBJ1-3 RAB11FIP2 AL135878.1 SERHL2 CLPSL1 PRPF38B FKBP11 GVINP2 ENSG00000235035 CYP2J2 ESRP2 AC004771.2 RNVU1-4 RN7SL774P
LOC107985049 ADGRE3 TLK2 AC006460.1 RRAGB JCADP1 EVI2A RPL4P4 ACP3 AC104777.2 LOC100128334 SSBP3 LNX1 NCOA2 CFAP73 MED12 RNF175 ENSG00000269145 EFR3B CNTNAP1 SRGAP3-AS3 AC012531.1 PCOLCE MYG1-AS1 APOC3
RTRAF ENSG00000224436 ENSG00000271266 MAPK12 GRID2IP MTCO3P11 PAEP LINC00592 DNAH12 LINGO1-AS1 RGL4 ENSG00000280369 AC104389.2 IZUMO1 SMIM2-AS1 AC079414.1 ENSG00000279858 RPL19 ENSG00000267322 ENSG00000230204 BMP7 BNIP3P8 RAET1L C19orf73 AC005529.1
MIR6784 RFX3 HSPA8P8 ONECUT3 ENSG00000228974 PLS3 HEATR4 AC009163.6 ENSG00000271656 CDHR2 EEF1A1P16 KHK KLF7 AC009505.1 ARHGAP1 LOC100419318 LINC02762 AL163953.1 ENSG00000259608 AL353801.3 LOXL2-AS1 KLRK1-AS1 AC084291.1 CRYBA4 TLX2
RBM8A TTLL5 MYO1B LOC646012 ABHD2 TAC4 ENSG00000262730 LOC124900230 AC006116.6 PI4K2B GAL3ST1 HSPBP1 DMRTA1 ENSG00000226859 AC145285.3 VSNL1 MIR3149 ENSG00000232057 AC244131.2 AC010997.5 ENSG00000267519 AC090539.1 CCR2 ENSG00000256790 RPL5P10
AC123912.1 SMIM13 LIPG KCNK3 DDX28 ENSG00000226213 ERCC3 C20orf141 MMRN2 TFIP11-DT ENSG00000263050 BCAN AL136090.1 ENSG00000224713 PPARG ENSG00000279367 MCM2 AC087388.1 ENSG00000259106 SLK LOC105377198 SLC25A3P1 BAHCC1 AC015853.2 ENSG00000281656
MIR4665 LINC00863 ADHFE1 NUDT22 LOC105378073 HMBOX1 REXO1 ZNF440 GSE1-AS1 ENSG00000226412 NBEAP4 CBLN1 LOC124900329 VAMP2 ENSG00000276960 AP006287.2 LCK TMEM151B RNU6-1116P AC114980.1 HERC5 STEAP4 ZNF33A TRIM64 RN7SKP248
TWNK MIR9-1HG ANKRD34C-AS1 ZNF582-DT MFAP2 ZBTB2 AC133552.5 ENSG00000218596 GNAZ ANKRD19P ABCD2 TRBV7-6 ZNF618 KDM8 WBP2P1 PCDHB10 OR52B1P RNU6-919P GNB1-DT LINC01011 LINC02391 LINC03107 TOM1L1 PPP4R3B LOC101928532
UBQLN2 SRP72P2 LONRF1 SYF2 LINGO1 ENSG00000269009 RIC3-DT AC108865.1 ENSG00000283618 BPTFP1 ENSG00000280987 INPP5F AC008115.3 OR13C4 NCAM1 NEK2-DT TXNL4A RNU6-1282P AC099684.3 RNU7-195P RNFT2 ENSG00000250600 CPLX3 AFP TMEM250
RRN3 ENSG00000227709 EFL1 AC090912.1 SUCNR1 ITPRID1 ENSG00000214106 AC104984.3 ENSG00000280371 C20orf96 PFDN4 SNCA TAF1A-AS1 ENSG00000231584 ENSG00000237892 TFE3 ENSG00000227486 ENSG00000185390 ENSG00000235629 ENSG00000279963 RAB1A PLEKHA1 DHRS12 TSPAN5 ENSG00000262222
CCNL2 TMEM150A LINC02259 C2CD2L NUDT13 AL354919.2 SAPCD2 NUP160 WFDC1 EWSR1P2 ENSG00000224856 TNFRSF10B ENSG00000239253 RHBDL1 RBPMS2 TIMM8B DDX24 GPR176 MT-TP TXNDC5 MARCHF8 ENSG00000271358 ENSG00000225422 SOX6 NDUFS5P1
RNA5SP350 FAM107B GLI3 CDON ENSG00000224260 ENSG00000248949 CPXM2 ENSG00000069712 ENSG00000276490 CCDC24 LOC107985535 STX17 NOXO1 AC102953.2 PABIR1 TMEM39A SLAIN1 LOC101060035 PDCD2 AL450468.2 OR6C68 SOAT2 ENSG00000280916 CFL1 TRBVB
EBF1 CMAHP RAPGEFL1 PLK5 ZNF516-AS1 ALOX15 ZNF550 ATXN1L LOC107984010 AGBL4 NAGK MTND1P8 LINC02569 AP001439.1 KRTAP4-9 TTC22 IKBKG PCDH12 GPAT4 OR9M1P ATOX1 LINC01352 CXCL11 ENSG00000278887 ENSG00000229152
MET GPBP1 UNC13D ENSG00000205976 OR51B4 ZNF300 RNU6-380P RN7SL255P TRBJ2-7 RNU6-1096P ID4 RNF217-AS1 ENSG00000244559 ENSG00000264736 SLC14A1 AC121764.1 ENSG00000236355 AC010745.2 ENSG00000225904 NLRP11 ENSG00000234811 ZNF568 LEPROTL1 MIR2909 ENSG00000232718
ATP5MC2 ENSG00000219622 HNF4A TMEM52B RPS15 ENSG00000277568 SNRPD2 IRF2BPL CRAT37 ENSG00000249249 ENSG00000258633 ZKSCAN7 HRCT1 LINC02826 LTO1 ENSG00000255091 UBLCP1 ADD1 REXO2 KIF1A IGSF1 KLK7 MAPK7 MERTK RNU6-700P
AL390061.1 EEF1GP6 UGDH LINC02547 SEPTIN7P3 COX14 AL590302.1 AC026341.1 CTNNA3 ENSG00000229101 NSMCE4A AP002761.4 LACTB2-AS1 AC005972.1 RNVU1-17 AP000317.1 ENSG00000250387 IGHV3-74 RGS17 ENSG00000241134 CD99L2 WDR77 OPCML ZNF346 ADD3-AS1
VPS35 PDZK1IP1 LINC01914 LOC283683 VPS33A ENSG00000227710 ENSG00000283472 ENSG00000242094 AL162384.1 SOX5-AS1 LINC02159 NRSN1 DAAM1 LOC112268176 RBM20 AC109992.2 ENSG00000269019 SUPT5H LINC02042 AC025178.1 PTK2B KRTAP19-9P EIF4G3 ADH1B AC008115.1
DIP2C ENSG00000220204 MIR4787 AHCYL2 ENSG00000219666 ENSG00000257622 DAD1 MRGPRX5P IL6R SMCO2 PAGE1 AP2B1 MICALL1 WNK2 VSTM5 ENSG00000278332 ENSG00000272476 PFKM CALML5 ZNF329 TESC ENSG00000235937 DNAH10 ECT2 PAQR3
NUBP1 FLVCR1-DT RIOK2 ENSG00000283249 FUNDC1 SNORA74B SLC71A3P SDCBP2 ENSG00000267640 ENSG00000256734 AP000879.2 MITD1 RBMS1 SLC61A1 AC145285.6 ARHGAP35 RHOXF1P1 MIR4524B IL17C NPIPB8 ENSG00000226233 DCT GOLGA4-AS1 LOC124900175 VPS51P10
